# positive regulation of macroautophagy

Organism: Bos taurus
Source: Gene Ontology annotations
Aspect: biological process
Evidence codes: IBA biological aspect of ancestor; IEA electronic annotation; ISS sequence or structural similarity

Any process, such as recognition of nutrient depletion, that activates or increases the rate of macroautophagy to bring cytosolic macromolecules to the vacuole/lysosome for degradation.

Genes annotated directly (7):
- IL4 (interleukin 4): involved in, ISS
- RUFY4 (RUN and FYVE domain containing 4): involved in, IEA; IBA
- SESN2 (sestrin 2): involved in, ISS; IBA
- SESN3 (sestrin 3): involved in, IBA
- STING1 (stimulator of interferon response cGAMP interactor 1): involved in, IEA; ISS; IBA
- TRIM13 (tripartite motif containing 13): involved in, IBA
- WDR24 (WD repeat domain 24): involved in, IBA

Genes annotated directly: involved in, IEA (6):
- LARP1 (La ribonucleoprotein 1, translational regulator)
- PAFAH1B2 (platelet activating factor acetylhydrolase 1b catalytic subunit 2)
- SIRT1 (sirtuin 1)
- TBK1 (TANK binding kinase 1)
- TSC2 (TSC complex subunit 2)
- WAC (WW domain containing adaptor with coiled-coil)

Further genes annotated to more specific terms (36):
ADRB2, AMBRA1, ATG2A, BAG3, CALCOCO2, CDC37, CDK5RAP3, CHEK2, CSNK2A1, DDRGK1, DELE1, ELAPOR1, FYCO1, HDAC6, HK2, HSPB8, HTT, KAT5, LRSAM1, MUL1, NOD2, PIP4K2A, PIP4K2B, PIP4K2C, RAB3GAP1,
RAB3GAP2, RNF31, SLC25A4, SLC25A5, SMCR8, SNX4, SNX7, TRIM32, UBE2A, UFL1, WDR45

Identifier: GO:0016239
Synonyms: positive regulation of starvation-induced autophagy; up regulation of macroautophagy; up-regulation of macroautophagy; upregulation of macroautophagy
Parent terms: is a positive regulation of autophagy; is a regulation of macroautophagy
Regulates: positively regulates macroautophagy
Child terms with annotated genes: positive regulation of reticulophagy (3); positive regulation of autophagosome maturation (4); positive regulation of mitophagy (11); positive regulation of xenophagy (3); positive regulation of lipophagy (2); positive regulation of aggrephagy (5); positive regulation of autophagosome assembly (13)
